# clitoral urethra

Organism: Mus musculus
Source: Alliance of Genome Resources curated wild-type expression
Aspect: anatomical structure

The clitoral urethra (CLUR) (syn: external urethra of female) (TS:25-TS:28) is comprised of epithelium of clitoral urethra. Epithelium of clitoral urethra (TS:25-28) derived from epithelium of phallic urethra of male/female (TS:21-24). At TS:25, the epithelium is subdivided into along its distal-proximal length into urethral plate epithelium (distal) and urethral tube epithelium (proximal). The urethral plate epithelium of female (syn: distal urethral epithelium of female; urethral plate of female) is no longer present from TS:26. The clitoral urethra is open proximally at the proximal urethral meatus (present to P7) (syn: proximal urethral opening of female or urethral duct) located at the base of the clitoris. The proximal urethral meatus closes after birth (closed by P8). In adults and from birth, the urethra of female is open externally at the urethral meatus of clitoral urethra (syn: distal urethral opening of female) which is anatomically located within the clitoris. (This is different to humans, where the urethral opening is located between the clitoris and vagina). The clitoral urethra is anatomically located ventrally within the clitoris and is surrounded by the tissue of the clitoris, therefore only the epithelial components are necessary parts of clitoral urethra.

Genes expressed here (2):
- Epha3 (Eph receptor A3): (TS25, RNA in situ)
- Epha4 (Eph receptor A4): (TS25, RNA in situ)

Identifier: EMAPA:30917
Parent terms: part of urethra of female; part of clitoris
